# acute megakaryocytic leukemia

Organism: Rattus norvegicus
Source: Alliance of Genome Resources disease annotations
Evidence codes: IEA electronic annotation

An acute myeloid leukemia that derives from blood-forming tissue in which megakaryocytes proliferate in the bone marrow and circulate in the blood in large numbers.

Associated genes (11):
- Abcg2 (ATP binding cassette subfamily G member 2): marker via orthology, IEA based on ABCG2 (Hsa)
- Abcg3 (ATP-binding cassette, subfamily G (WHITE), member 3): marker via orthology, IEA based on ABCG2 (Hsa)
- Abcg3l2 (ATP-binding cassette, subfamily G (WHITE), member 3-like 2): marker via orthology, IEA based on ABCG2 (Hsa)
- Abcg3l4 (ATP-binding cassette, subfamily G (WHITE), member 3-like 4): marker via orthology, IEA based on ABCG2 (Hsa)
- Ezh2 (enhancer of zeste 2 polycomb repressive complex 2 subunit): implicated via orthology, IEA based on EZH2 (Hsa)
- Gfi1b (growth factor independent 1B transcriptional repressor): marker via orthology, IEA based on GFI1B (Hsa)
- Jak3 (Janus kinase 3): implicated via orthology, IEA based on JAK3 (Hsa)
- Mrtfa (myocardin related transcription factor A): implicated via orthology, IEA based on MRTFA (Hsa)
- Pramef12 (PRAME family member 12): marker via orthology, IEA based on PRAME (Hsa)
- Pramex1 (PRAME like, X-linked 1): marker via orthology, IEA based on PRAME (Hsa)
- Sncb (synuclein, beta): marker via orthology, IEA based on SNCB (Hsa)

Further genes annotated to more specific terms (1):
Gata1

Identifier: DOID:8761
Synonyms: acute megakaryoblastic leukaemia, FAB M7; acute megakaryoblastic leukemia; acute megakaryoblastic leukemia, FAB M7; acute megakaryoblastic leukemias; Acute Megakaryocytic Leukemias; acute myeloid leukemia, M7
Parent terms: is a acute myeloid leukemia
Child terms with annotated genes: myeloid leukemia associated with Down Syndrome (1)
